SIN3A_MCF-7_hg19_1 (part 1 of 3)
Homo sapiens, Harmonizome dataset ENCODE Transcription Factor Binding Site Profiles

Set type: transcription factor binding site profile
Association: gene-transcription factor binding site profile associations by binding of transcription factor near transcription start site of gene in cell line
Measurement: transcription factor DNA-binding by ChIP-seq

Genes (8674):
AAAS, AACS, AAGAB, AAK1, AAMDC, AAMP, AARS1, AARS2, AARSD1, AASDH, AATF, ABAT, ABCA12, ABCA15P, ABCA17P, ABCA3, ABCA5, ABCB10, ABCB6, ABCB8, ABCB9, ABCC10, ABCC11, ABCC5, ABCD1,
ABCD3, ABCD4, ABCE1, ABCF2, ABCF3, ABHD10, ABHD11, ABHD12, ABHD13, ABHD15, ABHD17B, ABHD18, ABHD2, ABHD3, ABHD5, ABI1, ABI2, ABITRAM, ABL1, ABRAXAS2, ABT1, ABTB1, ABTB2, ABTB3, ACACA,
ACAD10, ACAD11, ACAD8, ACAD9, ACADM, ACADSB, ACADVL, ACAP2, ACAP3, ACAT1, ACAT2, ACBD3, ACBD5, ACBD6, ACBD7, ACD, ACIN1, ACKR3, ACLY, ACOT7, ACOT8, ACOT9, ACOX1, ACOX3, ACP1,
ACP2, ACP3, ACP6, ACSL3, ACSS1, ACSS3, ACTB, ACTG1, ACTL10, ACTL6A, ACTMAP, ACTN1, ACTN3, ACTN4, ACTR10, ACTR1A, ACTR1B, ACTR2, ACTR3, ACTR6, ACTR8, ACTRT3, ACVR1, ACVR2B, ACYP1,
ACYP2, ADAM10, ADAM12, ADAM17, ADAM32, ADAM8, ADAM9, ADAMTS15, ADAMTS17, ADAMTS19, ADAR, ADARB1, ADAT1, ADAT2, ADCK1, ADCK2, ADCYAP1, ADD1, ADGRA3, ADGRE2, ADGRE5, ADGRF3, ADGRF4, ADGRG1, ADGRG6,
ADGRV1, ADH5, ADHFE1, ADIPOQ, ADIPOR2, ADISSP, ADK, ADNP, ADO, ADPGK, ADPRM, ADPRS, ADRB2, ADRM1, ADSL, ADSS2, AEBP2, AEN, AFAP1, AFF1, AFF4, AFG1L, AFG2A, AFG2B, AFG3L1P,
AFG3L2, AFMID, AFTPH, AGA, AGAP3, AGBL2, AGFG2, AGGF1, AGL, AGMAT, AGO2, AGO3, AGPAT3, AGPAT5, AGR2, AGR3, AGRN, AGTPBP1, AGTRAP, AGXT, AHCTF1, AHCY, AHCYL2, AHDC1, AHI1,
AHI1-DT, AHNAK, AHNAK2, AHR, AIDA, AIF1L, AIFM1, AIFM2, AIMP1, AIMP2, AIP, AIRIM, AK2, AK4, AK8, AKAP1, AKAP10, AKAP11, AKAP13, AKAP8, AKAP8L, AKAP9, AKIP1, AKIRIN1, AKIRIN2,
AKR1A1, AKR1E2, AKT1S1, AKT2, AKTIP, ALAD, ALCAM, ALDH16A1, ALDH18A1, ALDH3A2, ALDH4A1, ALDH6A1, ALDH7A1, ALDOA, ALG1, ALG10, ALG10B, ALG11, ALG13, ALG2, ALG3, ALG5, ALG6, ALG8, ALKBH1,
ALKBH2, ALKBH4, ALKBH5, ALKBH6, ALKBH8, ALMS1, ALOX12P2, ALOXE3, ALS2, ALYREF, AMACR, AMD1, AMDHD2, AMER1, AMIGO2, AMN1, AMOT, AMOTL1, AMOTL2, AMZ2, AMZ2P1, ANAPC1, ANAPC10, ANAPC11, ANAPC13,
ANAPC15, ANAPC16, ANAPC2, ANAPC4, ANAPC5, ANAPC7, ANG, ANGEL1, ANGEL2, ANGPTL5, ANKAR, ANKEF1, ANKFY1, ANKHD1, ANKHD1-EIF4EBP3, ANKIB1, ANKLE2, ANKMY2, ANKRA2, ANKRD1, ANKRD10, ANKRD11, ANKRD12, ANKRD13C, ANKRD13C-DT,
ANKRD13D, ANKRD16, ANKRD17, ANKRD18A, ANKRD18DP, ANKRD2, ANKRD22, ANKRD23, ANKRD24, ANKRD27, ANKRD28, ANKRD34C, ANKRD37, ANKRD39, ANKRD40, ANKRD42, ANKRD44, ANKRD46, ANKRD49, ANKRD50, ANKS1A, ANKS3, ANKZF1, ANLN, ANO6,
ANP32A, ANP32B, ANP32E, ANTKMT, ANXA2, ANXA2R, ANXA3, ANXA4, ANXA5, ANXA7, ANXA9, AOPEP, AP1AR, AP1B1, AP1G1, AP1G2, AP1M1, AP1M2, AP2A1, AP2A2, AP2B1, AP2M1, AP2S1, AP3B1, AP3B2,
AP3D1, AP3M1, AP3S1, AP3S2, AP4B1, AP4E1, AP4M1, AP5M1, AP5S1, AP5Z1, APAF1, APBB2, APBB3, APC, APEH, APEX1, APEX2, APH1B, API5, APIP, APLF, APMAP, APOLD1, APOM, APOO,
APOOL, APP, APPBP2, APPL2, APRT, APTX, AQP11, AQR, ARAF, ARAP1, ARAP2, ARB2A, ARCN1, AREL1, ARF1, ARF3, ARF4, ARF6, ARFGAP1, ARFGAP2, ARFGEF1, ARFGEF3, ARFIP1, ARFRP1, ARG2,
ARGLU1, ARHGAP1, ARHGAP10, ARHGAP12, ARHGAP17, ARHGAP18, ARHGAP19, ARHGAP19-SLIT1, ARHGAP24, ARHGAP33, ARHGAP44, ARHGDIA, ARHGEF1, ARHGEF12, ARHGEF16, ARHGEF17, ARHGEF19, ARHGEF26, ARHGEF26-AS1, ARHGEF39, ARHGEF6, ARID1A, ARID2, ARID3B, ARID4A,
ARID4B, ARID5A, ARID5B, ARIH1, ARIH2, ARIH2OS, ARK2N, ARL1, ARL13B, ARL14EP, ARL15, ARL16, ARL2, ARL2-SNX15, ARL2BP, ARL3, ARL4A, ARL5B, ARL6, ARL6IP1, ARL6IP4, ARL6IP5, ARL6IP6, ARL8B, ARMC1,
ARMC10, ARMC2, ARMC5, ARMC6, ARMC8, ARMC9, ARMCX1, ARMCX2, ARMCX3, ARMCX5, ARMCX5-GPRASP2, ARMCX6, ARMH1, ARMH3, ARNT, ARPC1A, ARPC1B, ARPC2, ARPC3, ARPC4, ARPC4-TTLL3, ARPC5, ARPC5L, ARPP19, ARRB2,
ARRDC1-AS1, ARRDC2, ARRDC3, ARRDC4, ARSD, ARSK, ARV1, ASAH1, ASAP2, ASB16-AS1, ASB3, ASB6, ASB7, ASB8, ASCC1, ASCC2, ASCC3, ASF1A, ASF1B, ASH1L, ASH2L, ASIC3, ASL, ASNS, ASNSD1,
ASPHD1, ASPM, ASPSCR1, ASTE1, ASXL2, ATAD1, ATAD2, ATAD2B, ATAD3A, ATAD3B, ATAD5, ATE1, ATF1, ATF2, ATF4, ATF5, ATF6, ATF6B, ATF7, ATF7IP, ATF7IP2, ATG10, ATG101, ATG12, ATG13,
ATG14, ATG16L1, ATG16L2, ATG2A, ATG2B, ATG3, ATG4A, ATG4C, ATG4D, ATG5, ATG7, ATG9A, ATG9B, ATIC, ATL1, ATL2, ATL3, ATM, ATOSA, ATOSB, ATOX1, ATP13A1, ATP1A1, ATP1B1, ATP1B3,
ATP23, ATP2A2, ATP5F1A, ATP5F1B, ATP5F1D, ATP5F1E, ATP5IF1, ATP5MC1, ATP5MC2, ATP5MC3, ATP5ME, ATP5MF, ATP5MF-PTCD1, ATP5MG, ATP5MJ, ATP5MK, ATP5PB, ATP5PD, ATP5PF, ATP5PO, ATP6AP2, ATP6V0A1, ATP6V0A2, ATP6V0B, ATP6V0D1,
ATP6V0E1, ATP6V0E2, ATP6V1A, ATP6V1D, ATP6V1G1, ATP6V1H, ATP7A, ATP7B, ATP8A1, ATP8B1, ATP9A, ATPAF2, ATPSCKMT, ATR, ATRAID, ATRIP, ATRN, ATRX, ATXN1, ATXN10, ATXN1L, ATXN2, ATXN2L, ATXN7L3B, AUNIP,
AUP1, AURKA, AURKAIP1, AURKB, AVL9, AVPI1, AXDND1, AXIN1, AZI2, AZIN1, B2M, B3GALNT2, B3GALT4, B3GALT6, B3GAT3, B3GLCT, B3GNT2, B3GNT6, B4GALNT2, B4GALT1, B4GALT4, B4GALT7, B9D1, BABAM2, BACC1,
BACE1, BAD, BAG1, BAG2, BAG3, BAG4, BAG5, BAIAP2, BAMBI, BANF1, BANP, BARD1, BARHL1, BARX2, BASP1, BASP1-AS1, BATF, BATF2, BAX, BAZ1A, BAZ1B, BAZ2A, BBIP1, BBLN, BBOF1,
BBS1, BBS10, BBS12, BBS2, BBS4, BBS5, BBX, BCAM, BCAP29, BCAP31, BCAR1, BCAT2, BCKDHA, BCKDHB, BCL10, BCL2, BCL2L1, BCL2L11, BCL2L12, BCL2L13, BCL2L2, BCL2L2-PABPN1, BCL3, BCL6, BCL7A,
BCL7B, BCL7C, BCL9L, BCLAF1, BCS1L, BDKRB2, BDNF-AS, BDP1, BECN1, BET1, BET1L, BEX5, BFAR, BFSP1, BHLHE40, BICDL1, BICDL2, BICRA, BIN3, BIRC5, BIRC6, BIVM, BKGD, BLCAP, BLM,
BLNK, BLOC1S1, BLOC1S1-RDH5, BLOC1S2, BLOC1S3, BLOC1S5, BLOC1S5-TXNDC5, BLOC1S6, BLTP2, BLTP3B, BLVRB, BLZF1, BMAL1, BMF, BMP2K, BMPR1A, BMPR2, BMS1, BMS1P4, BNC1, BNIP1, BNIP2, BNIP3L, BNIPL, BOD1,
BOD1L1, BOLA1, BOLA3, BOLA3-DT, BOP1, BORA, BORCS5, BORCS6, BORCS8, BORCS8-MEF2B, BPGM, BPHL, BPIFA4P, BPNT1, BPNT2, BPTF, BRAP, BRAT1, BRCA1, BRCA2, BRD10, BRD3, BRD4, BRD8, BRD9,
BRF2, BRI3BP, BRIX1, BRK1, BRMS1, BRMS1L, BROX, BRPF1, BRWD1, BRWD1-AS1, BSCL2, BSDC1, BSG, BSN, BSN-DT, BTAF1, BTBD1, BTBD10, BTBD19, BTBD3, BTD, BTF3, BTF3L4, BTG1, BTG2,
BTRC, BUB1, BUB1B, BUB3, BUD31, BYSL, BZW1, BZW2, C10orf67, C10orf88, C10orf95, C11orf24, C11ORF48, C11orf52, C11orf58, C11orf65, C11orf68, C11orf71, C12orf43, C12orf57, C12orf60, C14orf119, C15orf40, C15orf61, C16orf46,
C16orf95, C17orf100, C17orf58, C17orf75, C18ORF21, C18orf32, C18orf54, C18orf63, C19orf12, C19orf25, C19orf33, C19orf44, C19orf47, C19orf48P, C19orf53, C19orf73, C1D, C1GALT1C1, C1orf122, C1orf159, C1orf174, C1orf21, C1orf216, C1orf35, C1orf50,
C1orf52, C1orf53, C1orf56, C1orf74, C1QBP, C1QTNF6, C20orf96, C21orf58, C21orf91, C22orf23, C22orf39, C22orf46P, C2CD2L, C2CD3, C2CD4A, C2CD5, C2orf15, C2orf42, C2orf68, C2orf69, C2orf76, C3orf18, C3orf38, C3orf52, C4orf33,
C4orf36, C4orf46, C5orf15, C5orf22, C5orf24, C5orf34, C5orf63, C6orf120, C6orf141, C6orf52, C6orf62, C6orf89, C8orf33, C8orf44, C8orf44-SGK3, C8orf48, C8orf76, C8orf82, C9orf163, C9orf40, C9orf43, C9orf72, C9orf78, C9orf85, CA12,
CA2, CA8, CAAP1, CAB39L, CABCOCO1, CABIN1, CABLES1, CABP1, CACFD1, CACNB3, CACNG4, CACTIN, CACUL1, CACYBP, CAD, CADM1, CADM2, CAGE1, CALB1, CALCOCO1, CALCOCO2, CALCR, CALHM2, CALM1, CALM2,
CALM3, CALR, CALR3, CALU, CAMK2G, CAMK4, CAMKMT, CAMLG, CAMP, CAMSAP2, CAMTA1, CAMTA2, CAND1, CANX, CAP1, CAP2, CAPN1, CAPN10, CAPN15, CAPN5, CAPN7, CAPN8, CAPNS1, CAPRIN1, CAPRIN2,
CAPS2, CAPZA1, CAPZB, CARD19, CARD8, CARD8-AS1, CARF, CARHSP1, CARINH, CARMIL1, CARNMT1, CARS1, CARS2, CASC2, CASC3, CASD1, CASKIN2, CASP3, CASP6, CASP7, CASP8AP2, CASP9, CAST, CASTOR3P, CASZ1,
CAT, CATSPER3, CATSPERB, CATSPERD, CATSPERE, CATSPERG, CBFA2T2, CBLB, CBLL1, CBR3, CBR4, CBX1, CBX3, CBX4, CBX5, CC2D1B, CC2D2B, CCAR1, CCDC102B, CCDC117, CCDC12, CCDC120, CCDC121, CCDC122, CCDC124,
CCDC126, CCDC137, CCDC138, CCDC14, CCDC142, CCDC146, CCDC148, CCDC15, CCDC150, CCDC157, CCDC159, CCDC163, CCDC170, CCDC174, CCDC18, CCDC180, CCDC186, CCDC191, CCDC24, CCDC25, CCDC28A, CCDC34, CCDC39, CCDC40, CCDC47,
CCDC51, CCDC59, CCDC6, CCDC61, CCDC66, CCDC7, CCDC77, CCDC78, CCDC83, CCDC85A, CCDC85B, CCDC85C, CCDC86, CCDC88A, CCDC88C, CCDC9, CCDC90B, CCDC92, CCDC93, CCDC97, CCDC9B, CCM2, CCN2, CCN5, CCNA2,
CCNB1, CCNB1IP1, CCNB2, CCNC, CCND1, CCND3, CCNDBP1, CCNE2, CCNF, CCNG1, CCNG2, CCNH, CCNI, CCNJ, CCNK, CCNL1, CCNL2, CCNO, CCNP, CCNT1, CCNT2, CCNYL1, CCP110, CCPG1, CCSAP,
CCSER1, CCT2, CCT3, CCT4, CCT5, CCT6A, CCT6A2P, CCT7, CCT8, CD109, CD14, CD164, CD209, CD276, CD2AP, CD2BP2, CD46, CD47, CD55, CD58, CD59, CD63, CD68, CD8A, CD9,
CDADC1, CDAN1, CDC123, CDC14A, CDC16, CDC20, CDC23, CDC25A, CDC25B, CDC25C, CDC26, CDC27, CDC37, CDC37L1, CDC40, CDC42, CDC42BPA, CDC42BPG, CDC42EP2, CDC42EP4, CDC42SE1, CDC45, CDC50A, CDC50B, CDC6,
CDC7, CDC73, CDCA2, CDCA3, CDCA4, CDCA5, CDCA8, CDH1, CDH3, CDHR1, CDIN1, CDIPT, CDK1, CDK10, CDK11A, CDK11B, CDK12, CDK13, CDK17, CDK19, CDK2, CDK20, CDK2AP2, CDK4, CDK5,
CDK5RAP1, CDK5RAP2, CDK5RAP3, CDK7, CDK8, CDK9, CDKL3, CDKN1B, CDKN2AIP, CDKN2B, CDKN2C, CDKN2D, CDKN3, CDNF, CDPF1, CDR2, CDS1, CDS2, CDT1, CDV3, CEACAM22P, CEBPB, CEBPD, CEBPG, CEBPZ,
CELA2A, CELF1, CELF6, CELSR1, CELSR3, CEMIP2, CEMP1, CENATAC, CENPA, CENPB, CENPBD1P, CENPC, CENPE, CENPF, CENPH, CENPI, CENPK, CENPL, CENPM, CENPN, CENPO, CENPP, CENPQ, CENPS, CENPS-CORT,
CENPT, CENPU, CENPW, CEP104, CEP112, CEP120, CEP126, CEP135, CEP15, CEP152, CEP162, CEP164, CEP170, CEP170B, CEP19, CEP192, CEP250, CEP290, CEP295, CEP350, CEP41, CEP43, CEP44, CEP55, CEP57,
CEP57L1, CEP63, CEP72, CEP76, CEP78, CEP83, CEP85, CEP89, CEP95, CEP97, CEPT1, CERS4, CERS5, CERT1, CES2, CETN2, CETN3, CETN4P, CFAP119, CFAP144, CFAP184, CFAP20, CFAP206, CFAP20DC, CFAP210,
CFAP221, CFAP251, CFAP263, CFAP276, CFAP298, CFAP299, CFAP36, CFAP410, CFAP418, CFAP43, CFAP45, CFAP52, CFAP53, CFAP57, CFAP61, CFAP68, CFAP69, CFAP70, CFAP92, CFDP1, CFL1, CFL1P1, CFLAR, CGAS, CGB7,
CGGBP1, CGN, CGRRF1, CHAC1, CHAC2, CHAMP1, CHCHD1, CHCHD3, CHCHD4, CHCHD6, CHCHD7, CHD1L, CHD2, CHD3, CHD4, CHD6, CHD9, CHEK1, CHEK2, CHERP, CHFR, CHGB, CHKA, CHLSN, CHMP1A,
CHMP1B, CHMP2A, CHMP2B, CHMP3, CHMP4C, CHMP5, CHN1, CHP1, CHPF, CHPF2, CHPT1, CHRAC1, CHRNA5, CHST15, CHSY1, CHTF18, CHTF8, CHTOP, CHUK, CHURC1, CHURC1-FNTB, CIAO1, CIAO2A, CIAO2B, CIAO3,
CIAPIN1, CIART, CIB1, CIB3, CIDECP1, CILK1, CIMIP5, CINP, CIP2A, CIRBP, CIRBP-AS1, CIRSR, CISD1, CISD2, CISH, CIT, CITED2, CITED4, CKAP2, CKAP2L, CKAP5, CKS1B, CKS2, CLASP1, CLASP2,
CLASRP, CLBA1, CLCC1, CLCF1, CLCN2, CLCN3, CLCN5, CLCN6, CLCN7, CLDN12, CLDN22, CLDN24, CLDN3, CLDN4, CLDN7, CLDND1, CLDND2, CLEC16A, CLEC4C, CLHC1, CLIC4, CLIP1, CLIP4, CLK1, CLK2,
CLK4, CLN3, CLN5, CLN6, CLN8, CLNS1A, CLOCK, CLP1, CLPB, CLPSL1, CLPTM1, CLPTM1L, CLPX, CLSPN, CLSTN1, CLTA, CLTC, CLU, CLUH, CLUHP3, CLUL1, CMBL, CMC1, CMC2, CMPK1,
CMSS1, CMTM6, CMTR2, CMYA5, CNBP, CNDP2, CNEP1R1, CNIH3, CNIH4, CNKSR1, CNKSR3, CNNM2, CNNM3, CNOT1, CNOT10, CNOT11, CNOT12, CNOT2, CNOT3, CNOT4, CNOT6, CNOT6L, CNOT7, CNOT8, CNOT9,
CNPPD1, CNPY2, CNPY3, CNPY4, CNST, CNTROB, COA1, COA4, COA5, COA6, COA7, COA8, COASY, COBLL1, COG1, COG2, COG3, COG4, COG5, COG7, COG8, COIL, COL4A5, COL4A6, COL6A4P1,
COLEC12, COMMD1, COMMD10, COMMD2, COMMD4, COMMD5, COMMD6, COMMD7, COMMD9, COMTD1, COP1, COPA, COPB1, COPB2, COPE, COPG1, COPRS, COPS2, COPS3, COPS4, COPS5, COPS7A, COPS7B, COPS8, COPS9,
COPZ1, COQ10B, COQ2, COQ4, COQ5, COQ6, COQ7, COQ8A, COQ8B, COQ9, CORO1C, CORO7, CORO7-PAM16, COX10, COX11, COX14, COX15, COX16, COX17, COX18, COX19, COX20, COX4I1, COX5A, COX5B,
COX6A1, COX6B1, COX6C, COX7A2, COX7A2L, COX7B, COX7C, COX8A, COXFA4, COXFA4L2, CPAP, CPEB2, CPEB3, CPEB4, CPLANE2, CPLX2, CPNE1, CPNE3, CPNE4, CPNE9, CPOX, CPPED1, CPS1, CPSF1, CPSF3,
CPSF4, CPSF6, CPSF7, CPT1A, CPT2, CPTP, CRADD, CRAMP1, CRB3, CRBN, CRCP, CREB1, CREB3, CREB3L1, CREB3L2, CREB3L4, CREBL2, CREBRF, CREBZF, CRELD1, CREM, CRH, CRIM1, CRIPT, CRISP3,
CRK, CRKL, CRLS1, CRNDE, CROT, CRPPA, CRTC2, CRTC3, CRY1, CRY2, CRYM, CRYZ, CRYZL1, CS, CSAD, CSE1L, CSGALNACT2, CSKMT, CSNK1A1, CSNK1D, CSNK1G1, CSNK1G2, CSNK1G3, CSNK2A1, CSPP1,
CSRNP1, CSRNP2, CSRP1, CST3, CST6, CSTB, CSTF1, CSTF2, CSTF2T, CSTF3, CSTPP1, CT62, CTBP2, CTC1, CTCF, CTDNEP1, CTDSP1, CTDSP2, CTDSPL2, CTF1, CTH, CTNNA1, CTNNAL1, CTNNB1, CTNNBIP1,
CTNNBL1, CTNND2, CTNS, CTPS1, CTR9, CTSA, CTSD, CTSV, CTTN, CTTNBP2NL, CTU1, CTU2, CUEDC2, CUL2, CUL3, CUL4A, CUL5, CUL7, CUTC, CUX1, CWC15, CWC25, CWF19L1, CXorf58, CXXC5,
CYB561, CYB561A3, CYB561D1, CYB561D2, CYB5A, CYB5B, CYB5D1, CYB5D2, CYB5R4, CYB5R5, CYBA, CYBC1, CYBRD1, CYC1, CYCS, CYFIP1, CYLD, CYP1B1, CYP20A1, CYP26A1, CYP2R1, CYP3A43, CYP46A1, CYP4F3, CYP4V2,
CYP4Z2P, CYP51A1, CYREN, CYRIB, CYSRT1, CYSTM1, CYTH2, CZIB, D2HGDH, DAAM1, DACT3, DAG1, DAGLB, DALRD3, DANCR, DAPK3, DARS1, DARS2, DAZAP2, DBF4, DBF4B, DBI, DBIL5P, DBNL, DBP,
DBR1, DBT, DCAF1, DCAF10, DCAF11, DCAF12, DCAF13, DCAF15, DCAF16, DCAF17, DCAF4, DCAF5, DCAF6, DCAF7, DCAKD, DCBLD1, DCBLD2, DCDC1, DCK, DCLRE1A, DCLRE1B, DCLRE1C, DCP1A, DCP2, DCPH1,
DCPS, DCTN5, DCTPP1, DCUN1D3, DCUN1D4, DCUN1D5, DCXR, DDAH2, DDB1, DDB2, DDHD1, DDI2, DDIAS, DDIT3, DDIT4, DDOST, DDRGK1, DDX1, DDX10, DDX12P, DDX18, DDX19A, DDX19B, DDX20, DDX21,
DDX23, DDX24, DDX27, DDX28, DDX31, DDX39A, DDX39B, DDX3X, DDX41, DDX42, DDX46, DDX47, DDX49, DDX5, DDX50, DDX51, DDX54, DDX55, DDX59, DDX6, DECR1, DECR2, DEDD, DEF8, DEGS1,
DELE1, DEMA1, DENND10, DENND10P1, DENND1B, DENND2B, DENND3, DENND4A, DENND5B, DENR, DEPDC1, DEPDC1B, DEPDC4, DEPDC5, DEPTOR, DERA, DERL1, DERL2, DESI1, DESI2, DET1, DFFA, DFFB, DGAT1, DGCR6L,
DGCR8, DGKE, DGKH, DGLUCY, DGUOK, DHCR24, DHCR7, DHDDS, DHFR, DHFR2, DHODH, DHPS, DHRS1, DHRS12, DHRS13, DHRS3, DHRS7, DHRS7B, DHTKD1, DHX15, DHX29, DHX30, DHX32, DHX33, DHX34,
DHX37, DHX38, DHX40, DHX57, DHX8, DHX9, DIABLO, DIAPH1, DIAPH2, DIAPH3, DIDO1, DIMT1, DIP2A, DIPK2A, DIS3, DISP1, DISP2, DISP3, DKC1, DKFZP434J0226, DKK1, DKKL1, DLAT, DLEU1, DLEU2,
DLG2, DLG4, DLG5, DLGAP5, DLL4, DLST, DLX1, DLX2, DLX3, DLX4, DMAC2, DMAC2L, DMAP1, DMBT1, DMPK, DMRT2, DMTF1, DMXL1, DMXL2, DNA2, DNAAF1, DNAAF10, DNAAF11, DNAAF19, DNAAF2,
DNAAF3, DNAAF4-CCPG1, DNAAF5, DNAAF6, DNAAF8, DNAH14, DNAH3, DNAH6, DNAH7, DNAI4, DNAI7, DNAJA1, DNAJA2, DNAJA3, DNAJB1, DNAJB11, DNAJB12, DNAJB14, DNAJB2, DNAJB5, DNAJB6, DNAJB9, DNAJC1, DNAJC10, DNAJC11,
DNAJC13, DNAJC14, DNAJC15, DNAJC16, DNAJC19, DNAJC2, DNAJC21, DNAJC24, DNAJC25, DNAJC25-GNG10, DNAJC27, DNAJC27-AS1, DNAJC3, DNAJC4, DNAJC5, DNAJC5B, DNAJC7, DNAJC8, DNAJC9, DNAJC9-AS1, DNAL1, DNASE1L1, DNASE1L2, DNASE2, DNLZ,
DNM1L, DNM2, DNMBP, DNMT1, DNPEP, DNTTIP1, DNTTIP2, DOCK11, DOCK4, DOCK7, DOCK8, DOCK8-AS1, DOK7, DOLK, DOLPP1, DOP1A, DOP1B, DORIP1, DPAGT1, DPCD, DPF2, DPF3, DPH1, DPH2, DPH3,
DPH5, DPH6, DPH7, DPM1, DPM2, DPP3, DPP8, DPP9, DPY19L1, DPY19L3, DPY19L4, DPY30, DPYD, DPYSL4, DR1, DRAM1, DRAM2, DRAP1, DRC3, DRC4, DRC8, DRC9, DRG1, DRG2, DROSHA,
DSCAM-AS1, DSCC1, DSCR8, DSE, DSP, DST, DSTN, DSTYK, DTD1, DTD2, DTL, DTNA, DTNBP1, DTWD1, DTX3L, DTYMK, DUS2, DUS3L, DUS4L, DUSP1, DUSP10, DUSP11, DUSP12, DUSP14, DUSP16,
DUSP23, DUSP28, DUSP3, DUSP4, DUSP5, DUSP6, DUT, DVL2, DXO, DYM, DYNC1H1, DYNC1I2, DYNC1LI1, DYNC2I1, DYNC2I2, DYNC2LI1, DYNLL2, DYNLRB1, DYNLRB2, DYNLT2B, DYNLT3, DYNLT4, DYRK1A, DYRK1B, DYRK2,
DYRK3, DZANK1, DZIP3, E2F1, E2F2, E2F3, E2F4, E2F5, E2F6, E2F7, E2F8, E4F1, EAF1, EAF2, EAPP, EARS2, EBAG9, EBNA1BP2, EBP, EBPL, ECD, ECE1, ECE2, ECH1, ECHS1,
ECI1, ECPAS, ECSIT, EDC3, EDC4, EDEM1, EDEM2, EDEM3, EDN1, EDN3, EDRF1, EEA1, EED, EEF1A1, EEF1A2, EEF1AKMT1, EEF1AKMT2, EEF1AKMT3, EEF1B2, EEF1D, EEF1E1, EEF1E1-BLOC1S5, EEF1G, EEF2, EEF2K,
EEFSEC, EEIG1, EEIG2, EFCAB11, EFCAB14, EFCAB6, EFCAB7, EFEMP2, EFHC1, EFL1, EFNA1, EFNA5, EFNB1, EFTUD2, EGLN2, EGR1, EGR3, EHBP1L1, EHD1, EHD4, EHMT1, EID1, EID2, EID2B, EIF1,
EIF1AD, EIF1AX, EIF1B, EIF2A, EIF2AK1, EIF2AK3, EIF2AK4, EIF2B1, EIF2B2, EIF2B3, EIF2B4, EIF2B5, EIF2D, EIF2S1, EIF2S3, EIF3A, EIF3B, EIF3D, EIF3E, EIF3G, EIF3H, EIF3I, EIF3J, EIF3K, EIF3L,
EIF3M, EIF4A1, EIF4A2, EIF4A3, EIF4B, EIF4E, EIF4E2, EIF4EBP1, EIF4EBP2, EIF4ENIF1, EIF4G1, EIF4G2, EIF4G3, EIF4H, EIF5, EIF5A, EIF5B, EIF6, EIPR1, ELAC2, ELAPOR1, ELAVL3, ELF1, ELF3, ELF4,
ELF5, ELK1, ELK4, ELL, ELL3, ELMO2, ELMOD2, ELMOD3, ELOB, ELOC, ELOF1, ELOVL1, ELOVL5, ELOVL6, ELP1, ELP2, ELP3, ELP4, ELP5, ELP6, EMB, EMC1, EMC2, EMC3, EMC4,
EMC6, EMC7, EMC8, EMC9, EMD, EME1, EME2, EMG1, EML6, EMP2, EMSY, ENC1, ENDOD1, ENDOG, ENDOV, ENKUR, ENO1, ENO1-AS1, ENO4, ENOPH1, ENOX1, ENOX2, ENTPD5, ENTPD6, ENTPD7,
ENTR1, ENY2, EOGT, EOLA1, EOLA2, EP300, EP400, EP400P1, EPAS1, EPB41, EPB41L2, EPB41L4A-AS1, EPB41L4B, EPB41L5, EPB42, EPC1, EPC2, EPCAM, EPCIP-AS1, EPG5, EPHA10, EPHA2, EPHA4, EPHA6, EPHA7,
EPHB3, EPHB4, EPM2A, EPM2AIP1, EPN1, EPN2, EPN3, EPPK1, EPRS1, EPS15, EPS15L1, EPS8, EPS8L2, ERAL1, ERAP1, ERBB3, ERBB4, ERBIN, ERC1, ERCC1, ERCC3, ERCC4, ERCC5, ERCC6, ERCC6L,
ERCC6L2, ERCC6L2-AS1, ERCC8, ERF, ERG28, ERGIC1, ERH, ERI1, ERI2, ERI3, ERLEC1, ERLIN1, ERLIN2, ERLN, ERMP1, ERN1, ERO1B, ERP29, ERP44, ERRFI1, ERV3-1, ERVK13-1, ESCO1, ESCO2, ESD,
ESF1, ESPL1, ESR2, ESRP1, ESRP2, ESRRA, ESS2, ESYT1, ESYT2, ESYT3, ETAA1, ETF1, ETFA, ETFB, ETFDH, ETFRF1, ETHE1, ETV2, ETV3, EVI2A, EVPL, EWSR1, EXD1, EXD2, EXD3,
EXO1, EXO5, EXOC1, EXOC3, EXOC3-AS1, EXOC5, EXOC6B, EXOC8, EXOSC1, EXOSC10, EXOSC2, EXOSC3, EXOSC4, EXOSC5, EXOSC6, EXOSC7, EXOSC8, EXOSC9, EXPH5, EXTL2, EYA3, EZH2, EZR, F11R, F7,
FA2H, FAABTP, FAAH, FAAH2, FAAP100, FAAP20, FAAP24, FADD, FADS1, FADS3, FAF1, FAHD1, FAHD2A, FAM110A, FAM110C, FAM111A, FAM114A2, FAM117A, FAM117B, FAM120A, FAM120AOS, FAM120B, FAM131A, FAM133B, FAM13B,
FAM149B1, FAM151B, FAM156A, FAM161A, FAM161B, FAM162A, FAM168A, FAM168B, FAM174A, FAM174B, FAM174C, FAM177A1, FAM185A, FAM193B, FAM199X, FAM201A, FAM204A, FAM20B, FAM216A, FAM217B, FAM218A, FAM219B, FAM221A, FAM222A, FAM222B,
FAM227B, FAM229B, FAM234A, FAM241A, FAM24A, FAM24B, FAM24B-CUZD1, FAM32A, FAM3A, FAM3C, FAM43A, FAM47E-STBD1, FAM53C, FAM76A, FAM76B, FAM8A1, FAM91A1, FAN1, FANCA, FANCB, FANCC, FANCD2, FANCE, FANCF, FANCG,
FANCI, FANCM, FANK1, FAR1, FARS2, FARSA, FARSB, FASN, FASTK, FASTKD1, FASTKD2, FASTKD3, FASTKD5, FAU, FBF1, FBH1, FBL, FBP1, FBXL13, FBXL15, FBXL17, FBXL18, FBXL19, FBXL19-AS1, FBXL20,
FBXL4, FBXL5, FBXL6, FBXL8, FBXL9P, FBXO11, FBXO15, FBXO16, FBXO21, FBXO22, FBXO24, FBXO25, FBXO27, FBXO28, FBXO31, FBXO32, FBXO33, FBXO36, FBXO38, FBXO4, FBXO42, FBXO43, FBXO45, FBXO46, FBXO48,
FBXO5, FBXO7, FBXO8, FBXO9, FBXW11, FBXW2, FBXW4, FBXW7, FBXW8, FBXW9, FCF1, FCHO2, FCHSD2, FCSK, FDFT1, FDX2, FDXACB1, FDXR, FEM1A, FEM1B, FEM1C, FEN1, FER, FERMT2, FERRY3,
FEZ2, FFAR2, FGD6, FGF12, FGFBP3, FGFR1OP2, FH, FHIP2A, FHOD1, FIBP, FILIP1L, FIMP1, FIP1L1, FIRRM, FIS1, FIZ1, FKBP14, FKBP15, FKBP1A, FKBP1A-SDCBP2, FKBP2, FKBP3, FKBP4, FKBP5, FKBP7,
FKBPL, FLAD1, FLCN, FLII, FLJ13224, FLJ21408, FLJ30679, FLJ33534, FLJ37035, FLJ40194, FLJ42351, FLJ44511, FLNB, FLOT2, FLRT3, FLVCR1, FLVCR1-DT, FMC1, FMN1, FMO4, FMO5, FMO9P, FMR1, FMR1-AS1, FN3KRP,
FNBP1L, FNBP4, FNDC3A, FNDC3B, FNDC8, FNIP1, FNIP2, FNTB, FOS, FOSB, FOSL1, FOSL2, FOXA3, FOXJ1, FOXJ3, FOXK2, FOXM1, FOXN2, FOXO3, FOXP1, FOXP4, FOXRED1, FOXRED2, FPGS, FPGT,
FPGT-TNNI3K, FRA10AC1, FRAS1, FRAT1, FRAT2, FREM2, FRG1, FRG1BP, FRMD6-AS1, FRMD8, FRRS1, FRS2, FRS3, FRY, FRYL, FSAF1, FSD1L, FSIP1, FSTL3, FTH1, FTL, FTSJ1, FTSJ3, FTX, FUBP1,
FUBP3, FUCA1, FUCA2, FUNDC1, FUNDC2, FURIN, FUS, FUT2BP, FUZ, FXN, FXR1, FXYD3, FYRD1, FYTTD1, FZD1, FZD5, FZD6, FZD7, FZD8, FZR1, G2E3, G3BP1, G3BP2, G6PC3, G6PD,
GAB1, GAB2, GABARAP, GABARAPL2, GABPA, GABPB1, GABPB1-IT1, GABPB2, GADD45A, GADD45B, GADD45G, GAK, GALE, GALK1, GALK2, GALNT12, GALNT2, GALNT3, GALNT4, GALNT7, GALT, GAN, GANAB, GANC, GAPDH,
GAPVD1, GAR1, GARRE1, GARS1, GART, GAS2L3, GAS5, GATA3, GATAD1, GATAD2A, GATAD2B, GATB, GATC, GATD3, GBA1, GBA2, GBE1, GBF1, GBP2, GCA, GCAT, GCC1, GCC2, GCDH, GCFC2,
GCH1, GCHFR, GCLC, GCLM, GCN1, GCSH, GDAP1, GDAP2, GDE1, GDF15, GDF9, GDI2, GDPGP1, GEMIN2, GEMIN4, GEMIN5, GEMIN7, GEMIN8, GEN1, GET1, GET3, GET4, GFER, GFM1, GFM2,
GFOD2, GFPT1, GFRA1, GFUS, GGA2, GGA3, GGCT, GGCX, GGH, GGNBP2, GGPS1, GHITM, GID4, GID8, GIN1, GINM1, GINS1, GINS2, GINS3, GINS4, GIPC1, GIT2, GJA10, GK, GK5,
GLA, GLB1L, GLCCI1, GLCE, GLE1, GLG1, GLI3, GLI4, GLMN, GLOD4, GLRA1, GLRA3, GLRX2, GLRX3, GLRX5, GLS, GLT8D1, GLTPD2, GLUD1, GLUL, GLYCTK, GLYR1, GMCL1, GMDS, GMEB2,
GMFB, GMIP, GMNN, GMPPA, GMPPB, GMPS, GNA13, GNAI3, GNB1, GNB1L, GNB2, GNG12, GNG3, GNG5, GNL2, GNL3, GNL3L, GNMT, GNPAT, GNPNAT1, GNS, GOLGA1, GOLGA2, GOLGA3, GOLGA4,
GOLGA5, GOLGA7, GOLGA7B, GOLGA8B, GOLGB1, GOLIM4, GOLM2, GOLPH3, GOLPH3L, GOLT1A, GOLT1B, GON7, GORAB, GORASP1, GORASP2, GOSR2, GOT1, GPAA1, GPALPP1, GPAM, GPAT3, GPATCH1, GPATCH11, GPATCH2, GPATCH2L,
GPATCH3, GPATCH4, GPATCH8, GPBP1, GPBP1L1, GPC4, GPCPD1, GPD1L, GPD2, GPER1, GPI, GPKOW, GPN1, GPN2, GPN3, GPNMB, GPR107, GPR108, GPR137, GPR137B, GPR137C, GPR153, GPR157, GPR158, GPR180,
GPR19, GPR37, GPR39, GPR78, GPR87, GPRASP3, GPRC5A, GPRC5C, GPRIN1, GPS2, GPSM2, GPT2, GRAMD1A, GRB2, GRB7, GREB1, GRHL1, GRHL2, GRHL3, GRK4, GRK6, GRN, GRPEL1, GRPEL2, GRSF1,
GRWD1, GSE1, GSK3A, GSK3B, GSPT1, GSTA4, GSTCD, GSTK1, GSTM3, GSTO1, GSTO2, GSTP1, GSTT1, GSTZ1, GTF2A1, GTF2A2, GTF2B, GTF2E1, GTF2E2, GTF2F2, GTF2H1, GTF2H3, GTF2H5, GTF2I, GTF3A,
GTF3C1, GTF3C2, GTF3C3, GTF3C4, GTF3C5, GTF3C6, GTPBP1, GTPBP10, GTPBP2, GTPBP4, GTPBP8, GTSE1, GTSE1-DT, GTSF1L, GUCA2A, GUCD1, GUF1, GUK1, GULP1, GUSB, GUSBP1, GXYLT1, GYG1, GYS1, H1-0,
H1-10, H1-10-AS1, H1-2, H1-3, H1-4, H1-5, H2AC11, H2AC12, H2AC13, H2AC14, H2AC15, H2AC16, H2AC17, H2AC18, H2AC20, H2AC21, H2AC25, H2AC4, H2AC6, H2AC7, H2AC8, H2AJ, H2AX, H2AZ1, H2AZ2,
H2BC10, H2BC11, H2BC12, H2BC13, H2BC14, H2BC15, H2BC17, H2BC18, H2BC20P, H2BC21, H2BC26, H2BC3, H2BC4, H2BC5, H2BC6, H2BC7, H2BC8, H2BC9, H3-3A, H3-3B, H3C1, H3C10, H3C11, H3C12, H3C13,
H3C2, H3C3, H3C4, H3C6, H3C7, H3C8, H3P6, H4C1, H4C11, H4C12, H4C13, H4C16, H4C2, H4C3, H4C4, H4C5, H4C6, H4C8, HABP2, HACD2, HACD3, HACE1, HACL1, HADH, HADHA,
HADHB, HAGH, HAGHL, HAPSTR1, HARBI1, HARS1, HARS2, HASPIN, HAT1, HAUS1, HAUS2, HAUS3, HAUS4, HAUS5, HAUS6, HAUS7, HAUS8, HBP1, HBS1L, HCFC1, HCFC2, HCG18, HCN2, HCST, HDAC1,
HDAC11, HDAC2, HDAC4, HDAC5, HDAC6, HDAC8, HDDC3, HDGF, HDGFL2, HDGFL3, HDHD2, HDHD5-AS1, HDLBP, HEATR1, HEATR5A, HEATR5B, HEBP2, HECTD2, HECTD3, HELB, HELLS, HELQ, HELZ, HEMK1, HEMK2,
HERC1, HERC3, HERC4, HERC5, HERC6, HERPUD1, HERPUD2, HES1, HES3, HES4, HEXA, HEXA-AS1, HEXB, HEXIM1, HEXIM2, HGS, HIBADH, HIBCH, HIC1, HID1, HIF1A, HIF1AN, HIGD1A, HIGD2A, HIGD2B
